# adult hygrosensory neuron Ir40a

Organism: Drosophila melanogaster
Source: Alliance of Genome Resources curated wild-type expression

Adult hygrosensory neuron that expresses the humidity-sensing Ionotropic receptor (Ir) 40a, and the co-receptors Ir93a and Ir25a, and responds to dry air (Silbering et al., 2011; Enjin et al, 2016; Knecht et al., 2016). There are a few different subtypes, innervating either the antennal lobe VP1d or VP4 glomeruli (Silbering et al., 2011; Marin et al., 2020) and having dendrites in either the basiconic sensilla of chamber I or the blunt-tipped sensilla of chamber II of the sacculus (pore-less sensilla) (Enjin et al., 2016; Marin et al., 2020).

Genes expressed here (4):
- Ir21a (Ionotropic receptor 21a): (adult stage, in situ reporter) PMID:27656904
- Ir40a (Ionotropic receptor 40a): (adult stage, in situ reporter) PMID:28736172; (adult stage, in situ reporter) PMID:27656904; 1 more
- Ir93a (Ionotropic receptor 93a): (adult stage, immunohistochemistry) PMID:27656904
- Ir25a (Ionotropic receptor 25a): (adult stage, in situ reporter) PMID:27161501; (adult stage, immunohistochemistry) PMID:27656904

Identifier: FBbt:00110990
Synonyms: ionotropic receptor neuron Ir40a; Ir40a; ORN Ir40a; ORN sacI; OSN Ir40a
Parent terms: is a hygrosensory neuron; is a adult antennal lobe receptor neuron; is a external sense organ sensory neuron; part of peripheral nervous system
Child terms with annotated genes: adult hygrosensory neuron Ir40a VP4 (4)
